# nephrotic syndrome type 12

Organism: Homo sapiens
Source: Alliance of Genome Resources disease annotations
Evidence codes: IAGP association of genotype and phenotype; IEA electronic annotation

A familial nephrotic syndrome characterized by early childhood onset of steroid-resistant progressive renal failure with focal segmental glomerulosclerosis that has material basis in homozygous or compound heterozygous mutation in the NUP93 gene on chromosome 16q13.

Associated genes (1):
- NUP93 (nucleoporin 93): implicated via orthology, IEA based on Nup93-1 (Dme), Nup93-2 (Dme) | implicated, IAGP

Identifier: DOID:0080387
Synonyms: NPHS12; NUP93-RELATED CONDITION; NUP93-RELATED DISORDERS
Parent terms: is a autosomal recessive disease; is a familial nephrotic syndrome
